# LINC01094

Organism: Homo sapiens
Source: Enrichr library lncHUB lncRNA Co-Expression
Set type: genes whose expression correlates most with the named gene across public RNA-seq samples
Resource: https://amp.pharm.mssm.edu/lnchub/

Genes (100):
SLCO1C1, HEPACAM, GPM6B, FMN2, SIGLEC8, THRA, CASTOR3P, RFTN2, KIF1B, KLHL32, AMER2, SYT11, DTNA, DENND5A, ASB3, SMOX, KCNA6, SCRG1, SNN, NKAIN4, ADCY8, MAP4, DCLK2, GPR34, RND2,
ADCYAP1R1, PCDHGA8, LIX1, WASF3, CERS1, MTURN, SLC1A3, SALL2, OGFRL1, MLC1, CTNND2, RFX4, CADM4, PEA15, NTRK2, GPR75, TREM2, BAALC, FRMD5, GALNT15, GFAP, ATP1A2, SLC25A53, DPYSL2, DNAJC18,
FRMPD3, APC2, ADCY2, ATP1B2, PMP2, GDF1, SCHIP1, JAM2, FGF1, PPP2R2B, IQCK, TSC22D4, FEZ1, CCDC163, VXN, MRO, TTYH1, NDRG2, APC, FAM168A, SPARCL1, FAM107A, SCD5, GRIK4, QKI,
KCNN3, RAB41, PLEKHB1, JAKMIP2, B3GAT2, KCNJ10, GABRG1, HEPN1, CDH20, IQCJ-SCHIP1, MIR9-1HG, NIM1K, AHCYL1, IL17D, CACNG7, GPRC5B, TMIGD3, NCAM1, RGMA, ADORA3, PCYT1B, PCDHGB3, GPM6A, P2RY12, DAAM2
